Organism: Homo sapiens
Source: DISEASES (Jensen lab), knowledge channel; confidence from 1 to 5

Genes annotated directly: confidence 5, MedlinePlus (7):
ADRA2A AKT2 CIDEC LIPE LMNA PLIN1 PPARG

Term: familial partial lipodystrophy
A partial lipodystrophy characterized by abnormal subcutaneous adipose tissue distribution beginning in late childhood or early adult life.
Identifier: DOID:0050440
Synonyms: familial partial lipodystrophies; Koberling Dunnigan Syndrome; reverse partial lipodystrophies; reverse partial lipodystrophy
Parent terms: is a partial lipodystrophy
